Organism: Schizosaccharomyces pombe
Source: Gene Ontology annotations
Aspect: cellular component
Evidence codes: IBA biological aspect of ancestor; IEA electronic annotation

Genes annotated directly (2):
- pcf11: part of, IEA; IBA
- SPOM_SPAC22H10.05C: part of, IEA

Further genes annotated to more specific terms (17):
cft1, cft2, ctf1, dis2, iss1, mms1, msi2, pfs2, pla1, ppn1, pta1, rna14, rna15, ssu72, swd22, ysh1, yth1

GO term: mRNA cleavage factor complex
Any macromolecular complex involved in cleavage or polyadenylation of mRNA molecules.
Identifier: GO:0005849
Parent terms: is a nuclear protein-containing complex
Child terms with annotated genes: mRNA cleavage and polyadenylation specificity factor complex (15); mRNA cleavage stimulating factor complex (6)
